Disease: Parkinson's Disease 5
Species: Homo sapiens
Database: Rat Genome Database disease ontology annotations
Identifier: DOID:9006626
Synonyms: PARK5; Parkinson Disease 5
Parent terms: is a Parkinson's disease
Evidence codes: IAGP association of genotype and phenotype

Genes annotated directly (3):
- GJB3 (gap junction protein beta 3): IAGP from ClinVar
- TUBA8 (tubulin alpha 8): IAGP from ClinVar
- UCHL1 (ubiquitin C-terminal hydrolase L1): IAGP from ClinVar; IAGP from OMIM; IAGP from ClinVar PMID:10563640; 2 more
